TG(18:3(6Z,9Z,12Z)/22:5(4Z,7Z,10Z,13Z,16Z)/20:5(5Z,8Z,11Z,14Z,17Z))
Homo sapiens, Harmonizome dataset HMDB Metabolites of Enzymes

Link: http://www.hmdb.ca/metabolites/HMDB53163
Set type: metabolite
Association: protein-metabolite associations by manual literature curation
Measurement: association by literature curation

Genes (34):
APOA1 APOA4 APOA5 APOB APOC3 APOE CD36 CEL CES1 CETP CPT1A CPT1B CPT2 DGAT1 DGAT2 LIPA LIPC LIPE LIPF LIPG LPL MGLL MOGAT1 MOGAT2 MOGAT3
MTTP P4HB PLB1 PNLIP PNLIPRP1 PNLIPRP2 PNPLA3 PNPLA4 SLC27A1
